Organism: Homo sapiens
Source: Harmonizome dataset GO Biological Process Annotations 2023
Set type: biological process
Association: gene-biological process associations from curated gene annotations
Measurement: association by literature curation

Genes (17):
- DCAF15 (DDB1 and CUL4 associated factor 15)
- IL12A (interleukin 12A)
- IL12B (interleukin 12B)
- IL23A (interleukin 23 subunit alpha)
- KLRC1 (killer cell lectin like receptor C1)
- KLRC2 (killer cell lectin like receptor C2)
- KLRC3 (killer cell lectin like receptor C3)
- KLRD1 (killer cell lectin like receptor D1)
- LEP (leptin)
- MICA (MHC class I polypeptide-related sequence A)
- PIBF1 (progesterone immunomodulatory binding factor 1)
- PRDM1 (PR/SET domain 1)
- PTPN22 (protein tyrosine phosphatase non-receptor type 22)
- TICAM1 (TIR domain containing adaptor molecule 1)
- TICAM2 (TIR domain containing adaptor molecule 2)
- TYROBP (transmembrane immune signaling adaptor TYROBP)
- ZNF683 (zinc finger protein 683)

Gene set: regulation of natural killer cell activation
Any process that modulates the frequency, rate or extent of natural killer cell activation. (Gene Ontology, GO_0032814)
Link: http://amigo.geneontology.org/amigo/term/GO_0032814
